GO term: cell fate specification
Species: Dictyostelium discoideum
Database: Gene Ontology annotations
Description: The cellular developmental process involved in cell fate commitment in which the cell is designated to follow a developmental path, unless they receive extrinsic cues that direct an alternative fate.
Identifier: GO:0001708
Parent terms: is a cellular developmental process; part of cell fate commitment
Aspect: biological process
Evidence codes: IMP mutant phenotype

Genes annotated directly (3):
- zakA (CZAK family protein kinase): involved in, IMP PMID:10571182
- amdA (AMP deaminase): acts upstream of or within, IMP PMID:11784104
- DDB_G0277075 (hypothetical protein): acts upstream of or within, IMP PMID:21193547
